# phosphotransferase activity, carboxyl group as acceptor

Organism: Pseudomonas aeruginosa PAO1
Source: Gene Ontology annotations
Aspect: molecular function
Evidence codes: IEA electronic annotation

Catalysis of the transfer of a phosphorus-containing group from one compound (donor) to a carboxyl group (acceptor).

Genes annotated directly (1):
- ackA (acetate kinase): enables, IEA

Further genes annotated to more specific terms (5):
pgk, argB, lysC, proB, arcC

Identifier: GO:0016774
Parent terms: is a transferase activity, transferring phosphorus-containing groups
Child terms with annotated genes: acetylglutamate kinase activity (1); aspartate kinase activity (1); glutamate 5-kinase activity (1); phosphoglycerate kinase activity (1); acetate kinase activity (1); carbamate kinase activity (1)
